response to manganese-induced endoplasmic reticulum stress
Homo sapiens, Gene Ontology annotations

Any process that results in a change in state or activity of a cell (in terms of movement, secretion, enzyme production, gene expression, etc.) as a result of endoplasmic reticulum stress caused by a manganese stimulus.

Identifier: GO:1990737
Synonyms: manganese-induced ER stress response; response to manganese-induced ER stress; response to Mn-induced ER stress
Parent terms: is a response to endoplasmic reticulum stress; is a cellular response to chemical stress; is a cellular response to manganese ion
Aspect: biological process
Evidence codes: IEA electronic annotation

Genes annotated directly (3):
- ATF4 (activating transcription factor 4): involved in, IEA
- EIF2S1 (eukaryotic translation initiation factor 2 subunit alpha): involved in, IEA
- EIF2AK3 (eukaryotic translation initiation factor 2 alpha kinase 3): involved in, IEA
